Cell type: Perivascular cell, Embryo
Species: Homo sapiens
Database: CellMarker 2.0
Papers: Alignment of single-cell RNA-seq samples without overcorrection using kernel density matching. Genome research 2021 (PMID 33741686)
Tissue: Embryo
Condition: normal

Marker genes (1):
- CLEC4M (C-type lectin domain family 4 member M): experiment (PMID 33741686)
